# Gastrointestinal neoplasms

Organism: Homo sapiens
Source: miEAA, MNDR precursor

microRNAs (426):
hsa-mir-544a, hsa-mir-367, hsa-mir-519d, hsa-mir-520g, hsa-mir-379, hsa-mir-610, hsa-mir-1228, hsa-mir-375, hsa-mir-423, hsa-mir-544b, hsa-mir-570, hsa-mir-640, hsa-mir-505, hsa-mir-326, hsa-mir-31, hsa-mir-363, hsa-mir-100, hsa-mir-149, hsa-mir-422a, hsa-mir-410, hsa-mir-584, hsa-mir-7-3, hsa-mir-545, hsa-mir-532, hsa-mir-567,
hsa-mir-3186, hsa-mir-300, hsa-mir-301b, hsa-mir-564, hsa-mir-942, hsa-mir-16-1, hsa-mir-518c, hsa-mir-506, hsa-mir-374a, hsa-mir-188, hsa-mir-548c, hsa-mir-642b, hsa-mir-339, hsa-mir-15a, hsa-mir-1301, hsa-mir-365a, hsa-mir-185, hsa-let-7a-3, hsa-mir-526b, hsa-mir-520a, hsa-mir-548b, hsa-mir-454, hsa-mir-944, hsa-mir-1179, hsa-mir-216a,
hsa-mir-605, hsa-mir-622, hsa-mir-637, hsa-mir-625, hsa-mir-718, hsa-mir-760, hsa-mir-1266, hsa-mir-135b, hsa-mir-369, hsa-mir-134, hsa-mir-603, hsa-mir-197, hsa-mir-32, hsa-mir-1224, hsa-mir-132, hsa-mir-378g, hsa-mir-431, hsa-mir-190b, hsa-mir-196a-2, hsa-mir-661, hsa-mir-611, hsa-mir-202, hsa-mir-449c, hsa-mir-1181, hsa-mir-126,
hsa-mir-338, hsa-mir-214, hsa-mir-212, hsa-mir-324, hsa-mir-601, hsa-mir-361, hsa-mir-873, hsa-mir-30a, hsa-mir-222, hsa-mir-152, hsa-mir-3163, hsa-mir-654, hsa-mir-641, hsa-mir-18a, hsa-mir-330, hsa-mir-596, hsa-mir-148a, hsa-mir-221, hsa-mir-632, hsa-mir-561, hsa-mir-885, hsa-mir-146b, hsa-mir-708, hsa-mir-1245a, hsa-mir-383,
hsa-mir-448, hsa-mir-1246, hsa-mir-99b, hsa-mir-1827, hsa-mir-1273c, hsa-mir-23a, hsa-mir-655, hsa-mir-502, hsa-mir-520h, hsa-mir-487b, hsa-mir-320e, hsa-mir-29a, hsa-mir-539, hsa-mir-223, hsa-mir-765, hsa-mir-619, hsa-mir-525, hsa-mir-141, hsa-mir-224, hsa-mir-99a, hsa-mir-922, hsa-mir-192, hsa-mir-378f, hsa-mir-1202, hsa-mir-376c,
hsa-mir-711, hsa-mir-199b, hsa-mir-147b, hsa-mir-323a, hsa-mir-574, hsa-mir-302a, hsa-mir-517a, hsa-mir-519e, hsa-mir-365b, hsa-mir-507, hsa-mir-495, hsa-mir-30b, hsa-mir-497, hsa-mir-628, hsa-mir-95, hsa-mir-508, hsa-mir-130b, hsa-mir-215, hsa-mir-181d, hsa-mir-766, hsa-mir-181c, hsa-mir-200b, hsa-mir-1236, hsa-mir-650, hsa-mir-668,
hsa-mir-425, hsa-mir-302c, hsa-mir-15b, hsa-mir-874, hsa-mir-124-1, hsa-mir-432, hsa-mir-205, hsa-mir-107, hsa-mir-1260a, hsa-mir-30e, hsa-mir-122, hsa-mir-299, hsa-let-7a-1, hsa-mir-370, hsa-mir-378e, hsa-mir-155, hsa-mir-216b, hsa-mir-147a, hsa-mir-646, hsa-mir-206, hsa-mir-204, hsa-mir-575, hsa-mir-1245b, hsa-mir-424, hsa-mir-191,
hsa-mir-1258, hsa-mir-335, hsa-mir-186, hsa-mir-498, hsa-mir-1296, hsa-mir-142, hsa-mir-455, hsa-mir-33b, hsa-mir-92b, hsa-mir-106a, hsa-mir-1287, hsa-mir-659, hsa-mir-184, hsa-mir-19a, hsa-mir-124-2, hsa-mir-599, hsa-mir-499a, hsa-mir-663b, hsa-mir-96, hsa-mir-323b, hsa-mir-1207, hsa-mir-520e, hsa-mir-504, hsa-mir-499b, hsa-mir-211,
hsa-mir-633, hsa-mir-501, hsa-mir-382, hsa-mir-1256, hsa-mir-301a, hsa-mir-503, hsa-mir-337, hsa-mir-520c, hsa-mir-769, hsa-mir-27a, hsa-mir-1180, hsa-mir-489, hsa-mir-148b, hsa-mir-182, hsa-mir-1297, hsa-mir-144, hsa-mir-136, hsa-mir-635, hsa-mir-493, hsa-mir-183, hsa-mir-346, hsa-mir-373, hsa-mir-4306, hsa-mir-34a, hsa-mir-1290,
hsa-mir-592, hsa-mir-378b, hsa-mir-2861, hsa-mir-146a, hsa-mir-154, hsa-mir-92a-1, hsa-mir-139, hsa-mir-513c, hsa-mir-657, hsa-mir-331, hsa-mir-577, hsa-mir-137, hsa-mir-298, hsa-mir-758, hsa-mir-647, hsa-mir-328, hsa-mir-1303, hsa-mir-519c, hsa-mir-1183, hsa-mir-342, hsa-mir-7-1, hsa-mir-520b, hsa-mir-557, hsa-mir-10b, hsa-mir-542,
hsa-mir-488, hsa-mir-151a, hsa-mir-487a, hsa-mir-1247, hsa-mir-449b, hsa-mir-569, hsa-mir-208a, hsa-mir-520f, hsa-mir-1249, hsa-mir-302f, hsa-mir-217, hsa-mir-616, hsa-mir-615, hsa-mir-527, hsa-mir-193b, hsa-mir-524, hsa-mir-591, hsa-mir-518f, hsa-mir-1299, hsa-mir-371a, hsa-mir-614, hsa-mir-3940, hsa-mir-938, hsa-mir-598, hsa-mir-196b,
hsa-mir-1-1, hsa-mir-518e, hsa-mir-297, hsa-mir-744, hsa-mir-93, hsa-mir-19b-1, hsa-mir-1915, hsa-mir-617, hsa-mir-1227, hsa-mir-551a, hsa-mir-663a, hsa-mir-29c, hsa-mir-450b, hsa-mir-590, hsa-mir-98, hsa-mir-490, hsa-mir-429, hsa-mir-409, hsa-mir-600, hsa-mir-511, hsa-mir-589, hsa-mir-133b, hsa-mir-629, hsa-mir-517c, hsa-mir-636,
hsa-mir-571, hsa-mir-20b, hsa-mir-208b, hsa-mir-28, hsa-mir-25, hsa-mir-21, hsa-mir-1275, hsa-mir-190a, hsa-mir-522, hsa-mir-491, hsa-mir-22, hsa-mir-151b, hsa-mir-933, hsa-mir-451a, hsa-mir-572, hsa-mir-421, hsa-mir-302e, hsa-mir-2110, hsa-mir-34c, hsa-mir-500b, hsa-mir-449a, hsa-mir-195, hsa-mir-518b, hsa-mir-642a, hsa-mir-140,
hsa-mir-320a, hsa-mir-196a-1, hsa-mir-340, hsa-mir-127, hsa-mir-124-3, hsa-mir-658, hsa-mir-675, hsa-mir-652, hsa-mir-1293, hsa-let-7a-2, hsa-mir-34b, hsa-mir-520d, hsa-mir-612, hsa-mir-200c, hsa-mir-595, hsa-mir-143, hsa-let-7g, hsa-mir-187, hsa-mir-935, hsa-mir-411, hsa-mir-1286, hsa-mir-378a, hsa-mir-381, hsa-mir-345, hsa-mir-130a,
hsa-mir-492, hsa-mir-627, hsa-mir-433, hsa-mir-2355, hsa-mir-510, hsa-mir-20a, hsa-mir-523, hsa-mir-27b, hsa-mir-1271, hsa-mir-378i, hsa-mir-552, hsa-mir-7-2, hsa-mir-451b, hsa-mir-638, hsa-mir-483, hsa-mir-198, hsa-mir-200a, hsa-mir-1229, hsa-mir-296, hsa-mir-4257, hsa-mir-1323, hsa-mir-484, hsa-mir-519b, hsa-mir-125a, hsa-mir-1231,
hsa-mir-583, hsa-mir-150, hsa-mir-30d, hsa-mir-608, hsa-mir-485, hsa-mir-193a, hsa-mir-372, hsa-mir-660, hsa-mir-1469, hsa-mir-500a, hsa-mir-362, hsa-mir-452, hsa-mir-26b, hsa-mir-513b, hsa-mir-17, hsa-mir-3148, hsa-mir-9-1, hsa-mir-106b, hsa-mir-10a, hsa-mir-377, hsa-mir-302b, hsa-mir-210, hsa-mir-325, hsa-mir-593, hsa-mir-1909,
hsa-mir-767, hsa-mir-1322, hsa-mir-3196, hsa-mir-33a, hsa-mir-671, hsa-mir-3151, hsa-mir-662, hsa-mir-376b, hsa-mir-1234, hsa-mir-384, hsa-mir-378h, hsa-mir-1471, hsa-mir-624, hsa-mir-302d, hsa-mir-378c, hsa-mir-648, hsa-mir-145, hsa-mir-630, hsa-mir-582, hsa-mir-602, hsa-mir-374b, hsa-mir-23b, hsa-mir-1305, hsa-mir-18b, hsa-mir-621,
hsa-mir-494
